Organism: Homo sapiens
Source: PanglaoDB
Organ: Lungs
Germ layer: Endoderm

Canonical markers (3):
TUBB4B, SEC14L3, FOXJ1

Other markers (12):
APPL2, ATP5MK, CCDC17, CCDC181, CCDC39, CIMAP1B, CYP2S1, DRC12, FAM161A, LRRC23, SCGB1A1, TMEM212

Cell type: Ciliated cells
